Erophylla sezekorni: curated Gene Ontology annotations
Source: UniProt-GOA
Evidence codes: ISS sequence or structural similarity

mitochondrial inner membrane (cellular component, GO:0005743)
- MT-CYB (Cytochrome b): located in, ISS
